Unwinding of DNA
Homo sapiens, miEAA, miRPathDB Reactome mature

microRNAs (4):
- hsa-miR-1-3p
- hsa-miR-193b-3p
- hsa-miR-34a-5p
- hsa-miR-892a
